Organism: Homo sapiens
Source: Human Phenotype Ontology gene annotations

Genes with this phenotype in their diseases (3):
- TSC1 (TSC complex subunit 1): Tuberous sclerosis complex (ORPHA:805, occasional)
- TSC2 (TSC complex subunit 2): tuberous sclerosis 2 (OMIM:613254, 13/118); Tuberous sclerosis complex (ORPHA:805, occasional)
- IFNG (interferon gamma): tuberous sclerosis 2 (OMIM:613254, 13/118); Tuberous sclerosis complex (ORPHA:805, occasional)

Phenotype: Subependymal giant-cell astrocytoma
A demarcated, largely intraventricular tumor in the region of the foramen of Monro composed of spindle to large plump or ganglion-like cells with eosinophilic to amphophilic cytoplasm and somewhat pleomorphic nuclei with occasional prominent nucleoli. These tumors are almost always associated with tuberous sclerosis.
Identifier: HP:0009718
Parent terms: is a Astrocytoma
